autosomal recessive nonsyndromic deafness 36
Rattus norvegicus, Alliance of Genome Resources disease annotations

An autosomal recessive nonsyndromic deafness that is characterized by prelingual onset and has material basis in mutation in the ESPN gene on chromosome 1p36.

Identifier: DOID:0110494
Synonyms: autosomal recessive deafness 36; autosomal recessive deafness 36, with or without vestibular involvement; autosomal recessive deafness 36, without vestibular involvement; AUTOSOMAL RECESSIVE NONSYNDROMIC HEARING LOSS 36; DFNB36
Parent terms: is a autosomal recessive nonsyndromic deafness
Evidence codes: IEA electronic annotation

Associated genes (2):
- Espn (espin): implicated via orthology, IEA based on ESPN (Hsa)
- Espnl (espin-like): implicated via orthology, IEA based on f (Dme)
